# basal RNA polymerase II transcription machinery binding (GO:0001099)

Organism: Caenorhabditis elegans
Source: WormEnrichr library Coexpression Predicted GO Molecular Function 2018
Set type: genes predicted for the term from their co-expression with genes already linked to it

Genes (63):
- parp-2 (Poly)
- szy-5 (C2H2-type domain-containing protein)
- bub-3 (Mitotic checkpoint protein bub-3)
- ari-1.2 (RBR-type E3 ubiquitin transferase)
- lin-53 (putative histone-binding protein lin-53)
- ccdc-55 (Nuclear speckle splicing regulatory protein 1 homolog)
- apc-11 (Anaphase-promoting complex subunit 11)
- rfc-3 (Replication factor C subunit 3)
- str-136 (Serpentine receptor class r-10)
- sut-6 (FHA domain-containing protein)
- tsp-12 (Tetraspanin-12)
- mcm-10 (Protein MCM10 homolog)
- htz-1 (Histone H2A.V)
- str-250 (Seven TM Receptor)
- str-217 (G-protein coupled receptor str-217)
- adr-2 (Double-stranded RNA-specific adenosine deaminase adr-2)
- snrp-3 (U1 small nuclear ribonucleoprotein C)
- zen-4 (Kinesin-like protein)
- rsp-6 (putative splicing factor, arginine/serine-rich 6)
- cyb-1 (G2/mitotic-specific cyclin-B1)
- crn-1 (Flap endonuclease 1)
- cdl-1 (Histone RNA hairpin-binding protein)
- orc-2 (Origin recognition complex subunit 2)
- wdr-5.1 (WD repeat-containing protein wdr-5.1)
- ska-1 (SKA complex subunit 1)
- ssup-72 (RNA polymerase II subunit A C-terminal domain phosphatase ssup-72)
- C55A1.1 (Seven TM Receptor)
- rnp-4 (RNA-binding protein rnp-4)
- taf-12 (Transcription initiation factor TFIID subunit 12)
- sna-1 (Small Nuclear RNA (snRNA) Associated protein)
- cyn-11 (Peptidyl-prolyl cis-trans isomerase 11)
- lin-54 (CRC domain-containing protein;Protein lin-54)
- mei-1 (Meiotic spindle formation protein mei-1)
- cyn-10 (Peptidyl-prolyl cis-trans isomerase 10)
- ran-1 (GTP-binding nuclear protein ran-1)
- flh-1 (FLYWCH transcription factor 1)
- rnh-2 (Ribonuclease H2 subunit A)
- T07F10.3 (RRM domain-containing protein)
- rfc-1 (Replication factor C subunit 1)
- pap-1 (Poly(A) polymerase)
- rpa-2 (Replication protein A C-terminal domain-containing protein)
- pmlr-1 (FHA domain-containing protein)
- cdk-1 (Cyclin-dependent kinase 1)
- gut-2 (U6 snRNA-associated Sm-like protein LSm2)
- rpb-6 (putative DNA-directed RNA polymerases I, II, and III subunit RPABC2)
- rpb-4 (RNA polymerase Rpb4/RPC9 core domain-containing protein)
- tba-1 (Tubulin alpha chain)
- pold-2 (putative DNA polymerase delta small subunit)
- dscc-1 (Sister chromatid cohesion protein DCC1)
- eme-1 (Crossover junction endonuclease MUS81;ERCC4 domain-containing protein)
- pcn-1 (Proliferating cell nuclear antigen)
- baf-1 (Barrier-to-autointegration factor 1)
- asp-19 (Peptidase A1 domain-containing protein)
- ccch-5 (C3H1-type domain-containing protein)
- pri-1 (DNA primase small subunit)
- ceh-39 (Homeobox protein ceh-39)
- cyn-12 (Peptidyl-prolyl cis-trans isomerase)
- K08E4.2 (Glycolipid transfer protein domain-containing protein)
- prp-40 (Pre-mRNA-processing factor 40 homolog B;WW domain-containing protein ZK1098.1)
- F56F11.4 (AAA+ ATPase domain-containing protein)
- rpa-1 (putative replication factor A 73 kDa subunit)
- sms-2 (Phosphatidylcholine:ceramide cholinephosphotransferase 2)
- mys-1 (Histone acetyltransferase Tip60 homolog)
